Organism: Canis lupus familiaris
Source: Gene Ontology annotations
Aspect: biological process
Evidence codes: IEA electronic annotation

Genes annotated directly (1):
- EMX2 (empty spiracles homeobox 2): involved in, IEA

GO term: stereocilium bundle organization
A process that is carried out at the cellular level which results in the assembly, arrangement of constituent parts, or disassembly of a sensory hair cell stereocilium bundle.
Identifier: GO:0160194
Parent terms: is a cellular component organization
